UBAP2
Homo sapiens, Harmonizome dataset Pathway Commons Protein-Protein Interactions

ubiquitin associated protein 2. The protein encoded by this gene contains a UBA (ubiquitin associated) domain, which is characteristic of proteins that function in the ubiquitination pathway. This gene may show increased expression in the adrenal gland and lymphatic tissues. Alternative splicing results in multiple transcript variants. [provided by RefSeq, Sep 2013] (NCBI Entrez Gene Database, 55833)

Link: http://www.ncbi.nlm.nih.gov/gene/55833
Set type: interacting protein
Association: protein-protein associations from low-throughput or high-throughput protein-protein interaction data
Measurement: association by data aggregation

Genes (42):
EWSR1, UIMC1, DLD, CUL3, RNH1, DDX10, S100A10, ZC3H14, TOMM40, ITCH, ASCC3, RPL22L1, G3BP2, VDAC1, RPL3L, NUFIP2, PRDX5, WDR36, CPSF7, NUP62, GNL2, NUP50, VPS29, PABPC1, DDX24,
SF1, ATXN2L, THY1, RPF2, SUMO1, SMARCE1, USP10, ZFR, FARS2, WWOX, SPART, FXR1, UBAP2L, DAZAP1, UBC, RMP64, NUP214
